Exercise Test
Homo sapiens, Harmonizome dataset dbGAP Gene-Trait Associations

Controlled physical activity, more strenuous than at rest, which is performed in order to allow assessment of physiological functions, particularly cardiovascular and pulmonary, but also aerobic capacity. Maximal (most intense) exercise is usually required but submaximal exercise is also used. The intensity of exercise is often graded, using criteria such as rate of work done, oxygen consumption, and heart rate. (Experimental Factor Ontology, EFO_0004328)

Set type: trait
Association: gene-trait associations curated from genetic association studies
Measurement: genetic association by data aggregation from genome-wide association and other genetic association studies

Genes (68):
- TMOD3 (tropomodulin 3)
- EFNA5 (ephrin A5)
- OPCML (opioid binding protein/cell adhesion molecule like)
- CDK8 (cyclin dependent kinase 8)
- CYYR1 (cysteine and tyrosine rich 1)
- SLC24A3 (solute carrier family 24 member 3)
- MDGA2 (MAM domain containing glycosylphosphatidylinositol anchor 2)
- ELMO1 (engulfment and cell motility 1)
- KCNIP4 (potassium voltage-gated channel interacting protein 4)
- PDZRN4 (PDZ domain containing ring finger 4)
- CDH10 (cadherin 10)
- MSRB3 (methionine sulfoxide reductase B3)
- ARHGAP10 (Rho GTPase activating protein 10)
- TMOD2 (tropomodulin 2)
- EBF2 (EBF transcription factor 2)
- KCNS3 (potassium voltage-gated channel modifier subfamily S member 3)
- AFF3 (ALF transcription elongation factor 3)
- PBLD (phenazine biosynthesis like protein domain containing)
- SEMA3C (semaphorin 3C)
- LAMA2 (laminin subunit alpha 2)
- EGFLAM (EGF like, fibronectin type III and laminin G domains)
- RYR3 (ryanodine receptor 3)
- ARSB (arylsulfatase B)
- PRKAG2 (protein kinase AMP-activated non-catalytic subunit gamma 2)
- FRMPD4 (FERM and PDZ domain containing 4)
- THSD7B (thrombospondin type 1 domain containing 7B)
- VPS13B (vacuolar protein sorting 13 homolog B)
- ATG10 (autophagy related 10)
- WIF1 (Wnt inhibitory factor 1)
- FMN2 (formin 2)
- APBA1 (amyloid beta precursor protein binding family A member 1)
- GJA5 (gap junction protein alpha 5)
- RYR2 (ryanodine receptor 2)
- SHROOM4 (shroom family member 4)
- ROS1 (ROS proto-oncogene 1, receptor tyrosine kinase)
- LGR5 (leucine rich repeat containing G protein-coupled receptor 5)
- ZC3H12C (zinc finger CCCH-type containing 12C)
- WRN (WRN RecQ like helicase)
- RASSF8 (Ras association domain family member 8)
- ADCY8 (adenylate cyclase 8)
- CSMD1 (CUB and Sushi multiple domains 1)
- NPAS3 (neuronal PAS domain protein 3)
- FAM76A (family with sequence similarity 76 member A)
- CNTN4 (contactin 4)
- TMEM131 (transmembrane protein 131)
- RARB (retinoic acid receptor beta)
- PCDH15 (protocadherin related 15)
- SGCZ (sarcoglycan zeta)
- VAV3 (vav guanine nucleotide exchange factor 3)
- DMD (dystrophin)
- FLT1 (fms related receptor tyrosine kinase 1)
- MIR99AHG (mir-99a-let-7c cluster host gene)
- SPINK14 (serine peptidase inhibitor Kazal type 14 (putative))
- SLC23A2 (solute carrier family 23 member 2)
- SPRN (shadow of prion protein)
- TNFRSF11B (TNF receptor superfamily member 11b)
- SCHIP1 (schwannomin interacting protein 1)
- PTPRQ (protein tyrosine phosphatase receptor type Q)
- EPS8 (EGFR pathway substrate 8, signaling adaptor)
- TMEM244 (transmembrane protein 244)
- FAF1 (Fas associated factor 1)
- PREX2 (phosphatidylinositol-3,4,5-trisphosphate dependent Rac exchange factor 2)
- SPOCK3 (SPARC (osteonectin), cwcv and kazal like domains proteoglycan 3)
- SPAG16 (sperm associated antigen 16)
- ABHD5 (abhydrolase domain containing 5, lysophosphatidic acid acyltransferase)
- TSPAN5 (tetraspanin 5)
- CDH18 (cadherin 18)
- CNGB3 (cyclic nucleotide gated channel subunit beta 3)
